Gene list: negative regulation of transport
Species: Homo sapiens
Database: Harmonizome dataset GO Biological Process Annotations 2025
Description: Any process that stops, prevents, or reduces the frequency, rate or extent of the directed movement of substances (such as macromolecules, small molecules, ions) into, out of or within a cell, or between cells, by means of some agent such as a transporter or pore. (Gene Ontology, GO_0051051)
Link: http://amigo.geneontology.org/amigo/term/GO:0051051
Set type: biological process
Association: gene-biological process associations from curated gene annotations
Measurement: association by literature curation

Genes (39):
- PXK (PX domain containing serine/threonine kinase like)
- CTTNBP2NL (CTTNBP2 N-terminal like)
- MTMR2 (myotubularin related protein 2)
- PTEN (phosphatase and tensin homolog)
- EGF (epidermal growth factor)
- SFRP4 (secreted frizzled related protein 4)
- LRSAM1 (leucine rich repeat and sterile alpha motif containing 1)
- ITGAV (integrin subunit alpha V)
- RUBCN (rubicon autophagy regulator)
- SNX33 (sorting nexin 33)
- CRYAB (crystallin alpha B)
- RAB7A (RAB7A, member RAS oncogene family)
- ABCA7 (ATP binding cassette subfamily A member 7)
- SYT12 (synaptotagmin 12)
- LILRB1 (leukocyte immunoglobulin like receptor B1)
- ARL6IP5 (ARF like GTPase 6 interacting protein 5)
- NRG1 (neuregulin 1)
- NR1H3 (nuclear receptor subfamily 1 group H member 3)
- SNCA (synuclein alpha)
- YRDC (yrdC N6-threonylcarbamoyltransferase domain containing)
- LGALS3 (galectin 3)
- EPHA3 (EPH receptor A3)
- WWP2 (WW domain containing E3 ubiquitin protein ligase 2)
- ERBB3 (erb-b2 receptor tyrosine kinase 3)
- PRKN (parkin RBR E3 ubiquitin protein ligase)
- PRKD1 (protein kinase D1)
- NDFIP2 (Nedd4 family interacting protein 2)
- SNX3 (sorting nexin 3)
- NDFIP1 (Nedd4 family interacting protein 1)
- NR1H2 (nuclear receptor subfamily 1 group H member 2)
- TRAT1 (T cell receptor associated transmembrane adaptor 1)
- SNX12 (sorting nexin 12)
- SCAMP5 (secretory carrier membrane protein 5)
- ITGB3 (integrin subunit beta 3)
- PPM1F (protein phosphatase, Mg2+/Mn2+ dependent 1F)
- PACSIN3 (protein kinase C and casein kinase substrate in neurons 3)
- LOC102724652 (crystallin alpha A2)
- DDI2 (DDI proteasomal shuttling factor 2)
- MCTP1 (multiple C2 and transmembrane domain containing 1)
